Compound: PD120237
Species: Homo sapiens
Database: Probes & Drugs

Targets (4):
- MAPK1 (mitogen-activated protein kinase 1): biochemical pActivity 4.4
- MAPT (microtubule associated protein tau): biochemical pActivity 4.75
- NPSR1 (neuropeptide S receptor 1): biochemical pActivity 4.9
- PRNP (prion protein (Kanno blood group)): cellular pActivity 5.06
